# PMC7304214-40170 2020 217 MOESM6 ESM.xlsx-Lipid Signaling 13 C DOWN-Li Et Al 2018 GSE88752 Linking Prostate Cancer Cell AR Heterogeneity To Distinct Castration And Enzalutamide Responses

Organism: Homo sapiens
Source: Enrichr library Rummagene signatures
Set type: gene sets mined from supplementary tables of open-access papers
Resource: https://rummagene.com/

Labelled down (20):
ACER2, ASAH1, CALM1, FGFR3, FNBP1, GNAI1, GNAQ, KL, MAP2K1, PDGFA, PLA2G4F, PLCB2, PLCB4, PLD6, PTGER4, PTGFR, RAPGEF3, RHOV, RPS6KA3, TBXAS1

Study: PMC7304214, GSE88752
